Organism: Caenorhabditis elegans
Source: WormEnrichr library GO Biological Process GeneRIF Predicted zscore
Set type: genes predicted for the term from their co-expression with genes already linked to it

Genes (200):
daf-5, jph-1, unc-51, pkc-1, kin-2, unc-9, unc-79, daf-4, B0198.3, egl-2, T28D6.4, atgp-1, fln-2, F26F12.3, akap-1, dip-2, unc-41, lgc-39, dgk-1, kin-1, daf-19, unc-13, miz-1, nsy-1, lrch-1,
pde-1, hlh-30, trk-1, plc-1, K10C3.4, ccb-1, rig-3, unc-1, C24A8.6, pde-3, plx-2, F21D12.3, tmem-184, trp-2, cpna-5, fmil-1, ckr-2, gbb-1, spv-1, R04E5.8, syd-1, W06H8.6, ptl-1, gfrl-1, pde-4,
cfi-1, Y39G10AR.11, egl-44, daf-3, gpcp-1, unc-104, nkb-1, zoo-1, syg-1, zag-1, mig-38, camt-1, egl-8, clip-1, frm-3, dgk-5, par-1, unc-43, T04C9.1, F28C1.3, dyn-1, olrn-1, F10E7.9, M02E1.1, nlg-1,
madd-2, nep-21, T12A7.2, hif-1, mig-39, C26D10.6, egl-19, aex-3, Y54G2A.26, slo-1, exc-7, unc-36, dyc-1, unc-7, nlr-1, spc-1, H10E21.5, tpa-1, unc-2, wdfy-3, Y64G10A.7, hda-4, lin-17, mnk-1, gpb-1,
egl-30, unc-53, ptp-3, unc-14, K09F5.6, twk-2, pitp-1, kcc-2, lin-14, kin-29, unc-73, C29H12.6, toe-4, unc-18, unc-103, exc-5, unc-44, unc-70, F28E10.1, let-526, unc-80, dgk-3, nep-11, C34F6.10, kpc-1,
mpz-1, frm-7, sma-9, mgl-2, ptp-1, egl-10, ctbp-1, mef-2, lec-3, tax-6, zfh-2, dep-1, gpa-7, xbx-5, dnbp-1, T13H5.1, sad-1, unc-49, cdka-1, F32B5.7, unc-83, ida-1, qui-1, K05F1.6, lin-59,
jip-1, pdfr-1, rbc-1, dop-5, lad-2, abts-3, tub-2, dmsr-8, ldb-1, hlb-1, jac-1, jnk-1, dlk-1, gap-1, ilcr-1, cdh-1, zfp-1, scd-1, rpy-1, shn-1, DH11.5, bam-2, nrx-1, bug-1, myrf-2,
W03G11.4, rpm-1, nhr-1, sem-4, nhr-3, sup-37, lev-10, rbf-1, mfsd-6, H11E01.3, sipa-1, inx-1, unc-10, vhp-1, rhgf-1, Y43F8C.3, unc-16, nhr-88, rimb-1, klp-4, unc-33, mca-3, saeg-1, rgs-6, apa-2

Set: regulation of intracellular signal transduction (GO:1902531)
